Gene set: PRKAB2
Species: Homo sapiens
Database: Enrichr library BioPlex 2017
Set type: proteins that physically interact with the named protein or belong to its complex
Resource: http://bioplex.hms.harvard.edu/

Genes (18):
- DCLRE1C (DNA cross-link repair 1C)
- EPM2A (EPM2A glucan phosphatase, laforin)
- GYG1 (glycogenin 1)
- GYS1 (glycogen synthase 1)
- MCL1 (MCL1 apoptosis regulator, BCL2 family member)
- NEB (nebulin)
- PHKG2 (phosphorylase kinase catalytic subunit gamma 2)
- PRKAA1 (protein kinase AMP-activated catalytic subunit alpha 1)
- PRKAA2 (protein kinase AMP-activated catalytic subunit alpha 2)
- PRKAB1 (protein kinase AMP-activated non-catalytic subunit beta 1)
- PRKAG1 (protein kinase AMP-activated non-catalytic subunit gamma 1)
- PRKAG2 (protein kinase AMP-activated non-catalytic subunit gamma 2)
- PRKAG3 (protein kinase AMP-activated non-catalytic subunit gamma 3)
- PYGB (glycogen phosphorylase B)
- STBD1 (starch binding domain 1)
- STIM2 (stromal interaction molecule 2)
- TRAK2 (trafficking kinesin protein 2)
- TRIM11 (tripartite motif containing 11)
